regulation of DNA damage response signal transduction by p53 class mediator
Homo sapiens, miEAA, miRPathDB GO Biological process mature

microRNAs (20):
- hsa-miR-30c-5p
- hsa-miR-300
- hsa-miR-181a-5p
- hsa-miR-223-3p
- hsa-miR-26a-5p
- hsa-miR-106a-5p
- hsa-miR-128-3p
- hsa-miR-1294
- hsa-miR-5003-5p
- hsa-miR-125b-5p
- hsa-miR-34a-5p
- hsa-miR-199a-5p
- hsa-miR-543
- hsa-miR-214-3p
- hsa-miR-186-5p
- hsa-miR-376c-3p
- hsa-miR-126-3p
- hsa-miR-218-5p
- hsa-miR-185-5p
- hsa-miR-203a-3p
